# GOBP_CARDIOBLAST_DIFFERENTIATION

Organism: Homo sapiens
Source: MSigDB 2026.2.Hs, GO biological process

cardioblast differentiation

Members (15):
ECE2 MYOCD TGFB2 SRF PRICKLE1 REST TBXT TBX2 TBX5 NOTCH1 DHX36 NRG1 NKX2-5 RBPJ GREM1

Exact source: GO:0010002
